Organism: Saccharomyces cerevisiae S288C
Source: Saccharomyces Genome Database phenotype annotations (part 4 of 4)

Genes whose perturbation gives this phenotype, continued:
- STP2: null, systematic mutation set, long-lived mutants, one standard deviation above the mean, were identified using an HTP sequencing-b PMID:33790287
- STV1: null, classical genetics, caloric restriction by glucose reduction (0.05%), dietary restriction-induced lifespan extension is increased relative to wt PMID:23837470
- SUL1: null, classical genetics, significant increase in RLS in the null mutant relative to wt, predicted to be a negative master reg PMID:42033077
- SUM1: null, systematic mutation set, long-lived mutants, one standard deviation above the mean, were identified using an HTP sequencing-b PMID:33790287
- SUV3 (ATP-dependent RNA helicase SUV3): null, classical genetics PMID:21549315; null, classical genetics PMID:26456335
- SWC3: null, systematic mutation set, long-lived mutants, one standard deviation above the mean, were identified using an HTP sequencing-b PMID:33790287
- SWI5: null, large-scale survey PMID:19030232
- SWT1 (mRNA-processing endoribonuclease): null, systematic mutation set, long-lived mutants, one standard deviation above the mean, were identified using an HTP sequencing-b PMID:33790287
- SWT21: null, systematic mutation set, long-lived mutants, one standard deviation above the mean, were identified using an HTP sequencing-b PMID:33790287
- SYH1: null, classical genetics PMID:26456335; null, large-scale survey, increase in average replicative lifespan (RLS); assayed by single-cell measurement of RLS using a hi PMID:38012152
- SYM1: null, systematic mutation set, long-lived mutants, one standard deviation above the mean, were identified using an HTP sequencing-b PMID:33790287
- SYN8: null, systematic mutation set, long-lived mutants, one standard deviation above the mean, were identified using an HTP sequencing-b PMID:33790287
- SYO1: null, classical genetics PMID:26456335; null, large-scale survey, increase in average replicative lifespan (RLS); assayed by single-cell measurement of RLS using a hi PMID:38012152
- TAF14: null, large-scale survey PMID:19030232; null, large-scale survey, increase in average replicative lifespan (RLS); assayed by single-cell measurement of RLS using a hi PMID:38012152
- TAT2: null, classical genetics, null mutant exhibits decreased extension of replicative lifespan by ibuprofen treatment PMID:25521617; null, classical genetics PMID:26456335; null, systematic mutation set, long-lived mutants, one standard deviation above the mean, were identified using an HTP sequencing-b PMID:33790287
- TCD2 (tRNA threonylcarbamoyladenosine dehydratase): null, systematic mutation set, long-lived mutants, one standard deviation above the mean, were identified using an HTP sequencing-b PMID:33790287
- TDH2: null, systematic mutation set, long-lived mutants, one standard deviation above the mean, were identified using an HTP sequencing-b PMID:33790287
- TFB6: null, systematic mutation set, long-lived mutants, one standard deviation above the mean, were identified using an HTP sequencing-b PMID:33790287
- THI21 (bifunctional hydroxymethylpyrimidine kinase/phosphomethylpyrimidine kinase): null, systematic mutation set, long-lived mutants, one standard deviation above the mean, were identified using an HTP sequencing-b PMID:33790287
- THI22: null, systematic mutation set, long-lived mutants, one standard deviation above the mean, were identified using an HTP sequencing-b PMID:33790287
- TIF1: null, large-scale survey PMID:16293764; null, large-scale survey PMID:18340043; null, competitive growth PMID:21191185; 2 more
- TIF2: null, large-scale survey PMID:18340043; null, competitive growth PMID:21191185; null, classical genetics PMID:21902802; 1 more
- TIF4631: null, large-scale survey PMID:18340043; null, large-scale survey PMID:19030232; null, competitive growth PMID:21191185; 2 more
- TIP41: null, classical genetics PMID:26456335; null, systematic mutation set, long-lived mutants, one standard deviation above the mean, were identified using an HTP sequencing-b PMID:33790287; null, large-scale survey, increase in average replicative lifespan (RLS); assayed by single-cell measurement of RLS using a hi PMID:38012152
- TIS11: null, large-scale survey PMID:18340043; null, competitive growth PMID:21191185; null, classical genetics PMID:21902802; 2 more
- TLC1: dominant negative, classical genetics, increase of 20% relative to W303 parent PMID:9275199
- TLD1: null, systematic mutation set, long-lived mutants, one standard deviation above the mean, were identified using an HTP sequencing-b PMID:33790287
- TMA19: null, classical genetics, increased lifespan of mother cells PMID:16806052; null, large-scale survey PMID:19030232; null, competitive growth PMID:21191185; 3 more
- TOM1: null, large-scale survey PMID:19030232; null, classical genetics PMID:21931558; null, classical genetics PMID:26456335; 1 more
- TOM70: null, classical genetics, caloric restriction by glucose reduction (0.05%), dietary restriction-induced lifespan extension is increased relative to wt PMID:23837470; overexpression, classical genetics PMID:35234609
- TOM71: null, classical genetics, caloric restriction by glucose reduction (0.05%), dietary restriction-induced lifespan extension is increased relative to wt PMID:23837470
- TOP2: repressible, classical genetics, significant increase in RLS after ~50% downregulation using the DAmP, predicted to be a master negat PMID:42033077
- TOR1: null, classical genetics, increases both mean and maximum lifespan by ~20%; caloric restriction fails to further increase life PMID:16293764; null, large-scale survey PMID:16293764; null, large-scale survey PMID:18340043; 10 more
- TOS8: null, classical genetics PMID:26456335
- TPO3: null, classical genetics PMID:26456335
- TRK1 (Trk1p): null, classical genetics PMID:26456335; null, large-scale survey, increase in average replicative lifespan (RLS); assayed by single-cell measurement of RLS using a hi PMID:38012152
- TRS65 (Trs65p): null, systematic mutation set, long-lived mutants, one standard deviation above the mean, were identified using an HTP sequencing-b PMID:33790287
- TRS85: null, systematic mutation set, long-lived mutants, one standard deviation above the mean, were identified using an HTP sequencing-b PMID:33790287
- TSA1: null, classical genetics, caloric restriction by glucose reduction (0.05%), dietary restriction-induced lifespan extension is increased relative to wt PMID:23837470
- TYS1: repressible, classical genetics, significant increase in RLS after ~50% downregulation using the DAmP, predicted to be a master negat PMID:42033077
- UBP8: null, classical genetics PMID:26456335; null, systematic mutation set, long-lived mutants, one standard deviation above the mean, were identified using an HTP sequencing-b PMID:33790287; null, large-scale survey, increase in average replicative lifespan (RLS); assayed by single-cell measurement of RLS using a hi PMID:38012152
- UBR2: null, classical genetics PMID:21931558; null, classical genetics PMID:26456335; null, classical genetics, lifespan extended by 23%; further extended by mycophenolic acid that can be suppressed by guanine su PMID:32232569; 2 more
- UGA1: null, classical genetics PMID:21371425; null, large-scale survey, increase in average replicative lifespan (RLS); assayed by single-cell measurement of RLS using a hi PMID:38012152
- UGA3: null, classical genetics PMID:20550517; null, large-scale survey, increase in average replicative lifespan (RLS); assayed by single-cell measurement of RLS using a hi PMID:38012152
- UGP1: overexpression, classical genetics PMID:33790287
- UGX2: null, classical genetics PMID:26456335; null, systematic mutation set, long-lived mutants, one standard deviation above the mean, were identified using an HTP sequencing-b PMID:33790287
- UNG1: null, classical genetics, caloric restriction by glucose reduction (0.05%), dietary restriction-induced lifespan extension is increased relative to wt PMID:23837470
- UPS3: null, large-scale survey, one of the top 30 long-lived strains lacking a single nuclear-encoded mitochondrial gene; mean RLS o PMID:37086368
- URE2: null, classical genetics PMID:16293764; null, large-scale survey PMID:16293764; null, competitive growth PMID:21191185; 2 more
- URH1: null, classical genetics PMID:20550517
- UTH1 (SUN family protein UTH1): unspecified, classical genetics PMID:7859289; null, classical genetics PMID:20093034; null, large-scale survey, increase in average replicative lifespan (RLS); assayed by single-cell measurement of RLS using a hi PMID:38012152
- UTR2 (chitin transglycosylase UTR2): null, classical genetics, significant delay in replication aging with the average number of doublings and the maximum replicat PMID:39907841
- VAB2: null, classical genetics, long-lived mutant assayed using a microfluidic chip-based lifespan measurement with automatic imagin PMID:33790287; null, systematic mutation set, long-lived mutants, one standard deviation above the mean, were identified using an HTP sequencing-b PMID:33790287
- VBA5 (basic amino acid transporter): null, large-scale survey PMID:16293764; null, large-scale survey, increase in average replicative lifespan (RLS); assayed by single-cell measurement of RLS using a hi PMID:38012152
- VFA1: null, classical genetics PMID:26456335; null, large-scale survey, increase in average replicative lifespan (RLS); assayed by single-cell measurement of RLS using a hi PMID:38012152
- VHS1: null, large-scale survey PMID:16293764; null, large-scale survey, increase in average replicative lifespan (RLS); assayed by single-cell measurement of RLS using a hi PMID:38012152
- VID30: null, systematic mutation set, long-lived mutants, one standard deviation above the mean, were identified using an HTP sequencing-b PMID:33790287
- VMA1: overexpression, homozygous diploid, increase in both median and maximal replicative lifespan PMID:23172144
- VPH2: overexpression, homozygous diploid, increase in both median and maximal replicative lifespan PMID:23172144
- VPS24: null, classical genetics PMID:26456335
- VPS3: null, classical genetics, caloric restriction by glucose reduction (0.05%), dietary restriction-induced lifespan extension is increased relative to wt PMID:23837470
- VPS4: overexpression, classical genetics, extension of the replicative lifespan (median 27.5 days) relative to wt (median 23.0 days) PMID:38388781
- VPS60: null, classical genetics PMID:26456335
- VPS74: null, systematic mutation set, long-lived mutants, one standard deviation above the mean, were identified using an HTP sequencing-b PMID:33790287
- VRL1: null, systematic mutation set, long-lived mutants, one standard deviation above the mean, were identified using an HTP sequencing-b PMID:33790287
- VTC5: null, systematic mutation set, long-lived mutants, one standard deviation above the mean, were identified using an HTP sequencing-b PMID:33790287
- WHI3: reduction of function, classical genetics, further increase in lifespan relative to the whi3-ΔpQ mutant with a lifespan > wt, and a further inc PMID:41043393; reduction of function, classical genetics, increased lifespan relative to the wt control, and a 3-fold increased failure to enter senescence PMID:41043393
- WHI5 (transcriptional repressor WHI5): null, classical genetics, caloric restriction by glucose reduction (0.05%), dietary restriction-induced lifespan extension is increased relative to wt PMID:23837470
- YBL053W: null, classical genetics PMID:26456335; null, systematic mutation set, long-lived mutants, one standard deviation above the mean, were identified using an HTP sequencing-b PMID:33790287; null, large-scale survey, increase in average replicative lifespan (RLS); assayed by single-cell measurement of RLS using a hi PMID:38012152
- YBL081W: null, systematic mutation set, long-lived mutants, one standard deviation above the mean, were identified using an HTP sequencing-b PMID:33790287
- YBL083C: null, classical genetics PMID:26456335
- YBR013C (uncharacterized protein): null, classical genetics PMID:26456335
- YBR064W: null, classical genetics, long-lived mutant assayed using a microfluidic chip-based lifespan measurement with automatic imagin PMID:33790287; null, systematic mutation set, long-lived mutants, one standard deviation above the mean, were identified using an HTP sequencing-b PMID:33790287
- YBR197C: null, classical genetics PMID:26456335; null, large-scale survey, increase in average replicative lifespan (RLS); assayed by single-cell measurement of RLS using a hi PMID:38012152
- YBR206W: null, systematic mutation set, long-lived mutants, one standard deviation above the mean, were identified using an HTP sequencing-b PMID:33790287
- YBR226C: null, classical genetics PMID:26456335; null, large-scale survey, increase in average replicative lifespan (RLS); assayed by single-cell measurement of RLS using a hi PMID:38012152
- YCR001W: null, systematic mutation set, long-lived mutants, one standard deviation above the mean, were identified using an HTP sequencing-b PMID:33790287
- YCR090C: null, systematic mutation set, long-lived mutants, one standard deviation above the mean, were identified using an HTP sequencing-b PMID:33790287
- YCR101C: null, classical genetics PMID:26456335
- YDL062W: null, classical genetics PMID:26456335; null, large-scale survey, increase in average replicative lifespan (RLS); assayed by single-cell measurement of RLS using a hi PMID:38012152
- YDL086W: null, systematic mutation set, long-lived mutants, one standard deviation above the mean, were identified using an HTP sequencing-b PMID:33790287
- YDL172C: null, classical genetics PMID:26456335; null, large-scale survey, increase in average replicative lifespan (RLS); assayed by single-cell measurement of RLS using a hi PMID:38012152
- YDL187C: null, systematic mutation set, long-lived mutants, one standard deviation above the mean, were identified using an HTP sequencing-b PMID:33790287
- YDL199C: null, systematic mutation set, long-lived mutants, one standard deviation above the mean, were identified using an HTP sequencing-b PMID:33790287
- YDR042C: overexpression, classical genetics, 2-fold constitutive overexpression results in an ~23% in lifespan relative to wt; when combined with PMID:37104589
- YDR048C: null, classical genetics PMID:26456335
- YDR109C: null, large-scale survey, one of the top 30 long-lived strains lacking a single nuclear-encoded mitochondrial gene; mean RLS o PMID:37086368
- YDR124W: null, large-scale survey PMID:16293764
- YDR133C: null, systematic mutation set, long-lived mutants, one standard deviation above the mean, were identified using an HTP sequencing-b PMID:33790287
- YDR157W: null, systematic mutation set, long-lived mutants, one standard deviation above the mean, were identified using an HTP sequencing-b PMID:33790287
- YDR248C: null, large-scale survey PMID:16293764; null, large-scale survey, increase in average replicative lifespan (RLS); assayed by single-cell measurement of RLS using a hi PMID:38012152
- YDR274C: null, large-scale survey PMID:16293764; null, large-scale survey, increase in average replicative lifespan (RLS); assayed by single-cell measurement of RLS using a hi PMID:38012152
- YDR340W: null, systematic mutation set, long-lived mutants, one standard deviation above the mean, were identified using an HTP sequencing-b PMID:33790287
- YEH1: null, classical genetics PMID:26456335; null, large-scale survey, increase in average replicative lifespan (RLS); assayed by single-cell measurement of RLS using a hi PMID:38012152
- YEL1: null, systematic mutation set, long-lived mutants, one standard deviation above the mean, were identified using an HTP sequencing-b PMID:33790287
- YER158C: null, systematic mutation set, long-lived mutants, one standard deviation above the mean, were identified using an HTP sequencing-b PMID:33790287
- YER186C: null, large-scale survey PMID:16293764
- YER187W (uncharacterized protein): null, large-scale survey PMID:16293764
- YER188W: null, systematic mutation set, long-lived mutants, one standard deviation above the mean, were identified using an HTP sequencing-b PMID:33790287
- YGL041C: null, systematic mutation set, long-lived mutants, one standard deviation above the mean, were identified using an HTP sequencing-b PMID:33790287
- YGL042C: null, classical genetics PMID:26456335
- YGL118C: null, systematic mutation set, long-lived mutants, one standard deviation above the mean, were identified using an HTP sequencing-b PMID:33790287
- YGL140C (uncharacterized protein): null, systematic mutation set, long-lived mutants, one standard deviation above the mean, were identified using an HTP sequencing-b PMID:33790287
- YGL149W: null, systematic mutation set, long-lived mutants, one standard deviation above the mean, were identified using an HTP sequencing-b PMID:33790287
- YGL165C: null, classical genetics PMID:26456335
- YGL177W: null, systematic mutation set, long-lived mutants, one standard deviation above the mean, were identified using an HTP sequencing-b PMID:33790287
- YGR051C: null, classical genetics PMID:26456335
- YGR130C: null, large-scale survey PMID:18340043; null, large-scale survey, increase in average replicative lifespan (RLS); assayed by single-cell measurement of RLS using a hi PMID:38012152
- YGR153W: null, systematic mutation set, long-lived mutants, one standard deviation above the mean, were identified using an HTP sequencing-b PMID:33790287
- YHK8: null, systematic mutation set, long-lived mutants, one standard deviation above the mean, were identified using an HTP sequencing-b PMID:33790287
- YHM2: null, large-scale survey, one of the top 30 long-lived strains lacking a single nuclear-encoded mitochondrial gene; mean RLS o PMID:37086368
- YHR125W: null, systematic mutation set, long-lived mutants, one standard deviation above the mean, were identified using an HTP sequencing-b PMID:33790287
- YHR130C: null, large-scale survey PMID:16293764
- YIL032C: null, systematic mutation set, long-lived mutants, one standard deviation above the mean, were identified using an HTP sequencing-b PMID:33790287
- YIL089W: null, classical genetics PMID:26456335; null, large-scale survey, increase in average replicative lifespan (RLS); assayed by single-cell measurement of RLS using a hi PMID:38012152
- YIP4: null, systematic mutation set, long-lived mutants, one standard deviation above the mean, were identified using an HTP sequencing-b PMID:33790287
- YJL022W: null, classical genetics PMID:26456335
- YJR084W: null, systematic mutation set, long-lived mutants, one standard deviation above the mean, were identified using an HTP sequencing-b PMID:33790287
- YJR154W: null, systematic mutation set, long-lived mutants, one standard deviation above the mean, were identified using an HTP sequencing-b PMID:33790287
- YKE4: null, systematic mutation set, long-lived mutants, one standard deviation above the mean, were identified using an HTP sequencing-b PMID:33790287
- YKR073C: null, classical genetics PMID:26456335; null, large-scale survey, increase in average replicative lifespan (RLS); assayed by single-cell measurement of RLS using a hi PMID:38012152
- YLH47: null, systematic mutation set, long-lived mutants, one standard deviation above the mean, were identified using an HTP sequencing-b PMID:33790287; null, large-scale survey, one of the top 30 long-lived strains lacking a single nuclear-encoded mitochondrial gene; mean RLS o PMID:37086368
- YLL017W: null, systematic mutation set, long-lived mutants, one standard deviation above the mean, were identified using an HTP sequencing-b PMID:33790287
- YLL020C: null, systematic mutation set, long-lived mutants, one standard deviation above the mean, were identified using an HTP sequencing-b PMID:33790287
- YLR108C: null, systematic mutation set, long-lived mutants, one standard deviation above the mean, were identified using an HTP sequencing-b PMID:33790287
- YLR125W: null, systematic mutation set, long-lived mutants, one standard deviation above the mean, were identified using an HTP sequencing-b PMID:33790287
- YLR257W: null, systematic mutation set, long-lived mutants, one standard deviation above the mean, were identified using an HTP sequencing-b PMID:33790287
- YLR402W: null, systematic mutation set, long-lived mutants, one standard deviation above the mean, were identified using an HTP sequencing-b PMID:33790287
- YML009C-A: null, systematic mutation set, long-lived mutants, one standard deviation above the mean, were identified using an HTP sequencing-b PMID:33790287
- YML009W-B: null, systematic mutation set, long-lived mutants, one standard deviation above the mean, were identified using an HTP sequencing-b PMID:33790287
- YML018C: null, systematic mutation set, long-lived mutants, one standard deviation above the mean, were identified using an HTP sequencing-b PMID:33790287
- YML116W-A: null, systematic mutation set, long-lived mutants, one standard deviation above the mean, were identified using an HTP sequencing-b PMID:33790287
- YMR155W: null, systematic mutation set, long-lived mutants, one standard deviation above the mean, were identified using an HTP sequencing-b PMID:33790287
- YND1: null, systematic mutation set, long-lived mutants, one standard deviation above the mean, were identified using an HTP sequencing-b PMID:33790287
- YNG1: null, classical genetics PMID:26456335; null, large-scale survey, increase in average replicative lifespan (RLS); assayed by single-cell measurement of RLS using a hi PMID:38012152
- YNL011C: null, systematic mutation set, long-lived mutants, one standard deviation above the mean, were identified using an HTP sequencing-b PMID:33790287
- YNL034W: null, classical genetics PMID:26456335
- YNL193W: null, systematic mutation set, long-lived mutants, one standard deviation above the mean, were identified using an HTP sequencing-b PMID:33790287
- YOL014W (uncharacterized protein): null, classical genetics PMID:26456335
- YOL035C: null, systematic mutation set, long-lived mutants, one standard deviation above the mean, were identified using an HTP sequencing-b PMID:33790287
- YOL050C: null, systematic mutation set, long-lived mutants, one standard deviation above the mean, were identified using an HTP sequencing-b PMID:33790287
- YOL079W: null, systematic mutation set, long-lived mutants, one standard deviation above the mean, were identified using an HTP sequencing-b PMID:33790287
- YOR008C-A: null, systematic mutation set, long-lived mutants, one standard deviation above the mean, were identified using an HTP sequencing-b PMID:33790287
- YOR105W: null, systematic mutation set, long-lived mutants, one standard deviation above the mean, were identified using an HTP sequencing-b PMID:33790287
- YOR111W: null, classical genetics PMID:26456335
- YOR139C: null, systematic mutation set, long-lived mutants, one standard deviation above the mean, were identified using an HTP sequencing-b PMID:33790287
- YOR263C: null, systematic mutation set, long-lived mutants, one standard deviation above the mean, were identified using an HTP sequencing-b PMID:33790287
- YOR366W: null, systematic mutation set, long-lived mutants, one standard deviation above the mean, were identified using an HTP sequencing-b PMID:33790287
- YPK3: null, systematic mutation set, long-lived mutants, one standard deviation above the mean, were identified using an HTP sequencing-b PMID:33790287
- YPR039W: null, systematic mutation set, long-lived mutants, one standard deviation above the mean, were identified using an HTP sequencing-b PMID:33790287
- YPR064W: null, classical genetics PMID:26456335; null, large-scale survey, increase in average replicative lifespan (RLS); assayed by single-cell measurement of RLS using a hi PMID:38012152
- YPT52: null, classical genetics PMID:26456335; null, large-scale survey, increase in average replicative lifespan (RLS); assayed by single-cell measurement of RLS using a hi PMID:38012152
- YPT6: null, large-scale survey PMID:18340043; null, competitive growth PMID:21191185; null, classical genetics PMID:26456335
- YRO2 (Yro2p): null, classical genetics PMID:26456335; null, systematic mutation set, long-lived mutants, one standard deviation above the mean, were identified using an HTP sequencing-b PMID:33790287
- YSC84: null, large-scale survey PMID:19030232; null, large-scale survey, increase in average replicative lifespan (RLS); assayed by single-cell measurement of RLS using a hi PMID:38012152
- YUR1: null, classical genetics PMID:26456335; null, systematic mutation set, long-lived mutants, one standard deviation above the mean, were identified using an HTP sequencing-b PMID:33790287; null, large-scale survey, increase in average replicative lifespan (RLS); assayed by single-cell measurement of RLS using a hi PMID:38012152
- YVH1: null, classical genetics PMID:26456335
- ZDS1: null, classical genetics, 37% increase in mean life span PMID:10662670; null, large-scale survey, increase in average replicative lifespan (RLS); assayed by single-cell measurement of RLS using a hi PMID:38012152
- ZEO1: null, systematic mutation set, long-lived mutants, one standard deviation above the mean, were identified using an HTP sequencing-b PMID:33790287
- ZNG1: null, systematic mutation set, long-lived mutants, one standard deviation above the mean, were identified using an HTP sequencing-b PMID:33790287

Further genes annotated to more specific terms (2):
PTP1, PNC1

Phenotype: replicative lifespan: increased
The number of divisions that a cell undergoes before dying.
Child terms with annotated genes: replicative lifespan: increased (lactate) (1); replicative lifespan: increased (Rotundic acid) (1); replicative lifespan: increased (nicotinamide) (1); replicative lifespan: increased (sodium dodecyl sulfate) (2)
